# granulomatosis with polyangiitis

Organism: Homo sapiens
Source: DISEASES (Jensen lab), knowledge channel; confidence from 1 to 5

An autoimmune disease that is characterized by necrotizing granulomatous inflammation of the upper and lower respiratory tract, glomerulonephritis, vasculitis, and the presence of antineutrophil cytoplasmatic autoantibodies (ANCAs) in patient sera, and is located in lung, located in kidney, located in skin resulting from an autoimmune attack by antineutrophil cytoplasmic antibodies against small and medium-size blood vessels.

Genes annotated directly (1):
- HLA-DPB1 (major histocompatibility complex, class II, DP beta 1): confidence 5, MedlinePlus

Identifier: DOID:12132
Synonyms: necrotizing respiratory granulomatosis; Wegener's granulomatosis; Wegener's syndrome; Wegener granulomatosis; Wegener granulomatosis, formerly; WG
Parent terms: is a autoimmune disease of blood; is a interstitial lung disease; is a skin disease; is a kidney disease; is a Anti-Neutrophil Cytoplasmic Antibody-Associated Vasculitis
